# TG(18:1(11Z)/20:3(5Z,8Z,11Z)/24:1(15Z))

Organism: Homo sapiens
Source: Harmonizome dataset HMDB Metabolites of Enzymes
Set type: metabolite
Association: protein-metabolite associations by manual literature curation
Measurement: association by literature curation

Genes (34):
LIPC MOGAT3 CD36 APOB APOC3 DGAT2 PNLIP P4HB LIPE CEL CETP LIPA MOGAT2 MOGAT1 PLB1 MGLL LIPG APOA1 PNLIPRP1 SLC27A1 CPT2 DGAT1 PNPLA4 CPT1A APOA5
PNPLA3 LPL PNLIPRP2 LIPF APOA4 MTTP CES1 APOE CPT1B

Link: http://www.hmdb.ca/metabolites/HMDB49329
